HOXC8 (homeobox C8)
Homo sapiens, ChEA3, GTEx co-expression library

Content: the 300 genes whose expression follows the factor's most closely across GTEx samples

Co-expressed genes (300):
HOXC-AS2 HOXC6 HOXC9 HOXC10 HOXC-AS3 LINC01956 PCDHGA11 PRR16 PCDHGB4 MME ANKRD28 VGLL3 TRAM2 DIRC1 LINC01117 COA7 LINC01111 EIF2AK4 PCDH18 LINC00619 PAPPA FAP GAS6-DT GPX8 EMC1
TWIST2 HOXC4 TRIAP1 SUCLG2-DT LINC01204 RIOK2 SNAI2 KCNK2 DKK1 IGF2BP2 SWINGN HOXC-AS1 CD109 COL6A3 PTCD2 ULBP3 BRIX1 ALKBH8 RECK LINC01960 C6orf120 HTR7P1 HOXA10-AS HOXC5 TWIST1
LINC00517 SIM1 MED1 AZI2 CTHRC1 DSEL TRIM32 LRP12 EN1 LOX FRMD6 RCN1 LINC02454 AP4E1 CCBE1 MIR199A2 IGF2R LINC01426 MBTPS2 STEAP1B COPS8 RRAS2 RAD1 GPR176 OR7E12P
WNT5A ULBP1 PCDHGA10 FBN1 KLHL27 EPRS1 PCDHGA7 METTL15 OGFOD1 EEA1 LINC00941 EXOC4 COL1A2 BICC1 ZCCHC4 YTHDF3 LINC00968 TNPO1 KIRREL1 PCOLCE TMEM119 C15orf61 COL5A2 PTPN14 SEPTIN11
HOXC11 CALU SHQ1 CHAMP1 DSE ATF1 UFSP1 YY2 LINC03124 TSR1 LINC02015 HYCC1 CHML SRFBP1 INSYN2B ZBTB38 ZNF843 ABRAXAS2 OR1Q1 GUSBP5 OLFML3 FBN2 TMEM9B-AS1 BRF2 NLN
WIPI1 ZZZ3 TRAM1 ZNF501 WASHC5 LNCTAM34A RPSAP52 GBE1 BCL2L2-PABPN1 ABCF2 TAF1B LINC00525 LAMC1-AS1 RAD23B ASCC3 RAET1E-AS1 REV3L LINC01465 NIFK MDM2 ALG11 TRMT5 CITED2 ZNF805 UTP25
GOPC RRP15 NAA50 APOOL RNASEH1 SMG8 ADAMTS2 TEAD1 NHLRC1 LINC01119 LAMC1 LOXL2 GEMIN5 DHX29 UTP23 EIF2S2 BYSL SPIN2A SHOX2 CLEC11A EDA2R PCDHGA8 IKBIP MNAT1 ADM
STEAP1 PITPNA-AS1 VASN SBF2 SNAPC1 IGF2BP3 UTP20 ZSCAN21 POLR3D ZNF84 STAG1 LINC02257 ADAM9 GREM1 PTX3 MYOSLID PHAX HOXA7 LINC01787 KPNA3 TBX15 ESF1 YARS2 COL12A1 CMKLR2
LNCOG GTF2H3 RPF2 ABRAXAS1 POMK METTL13 ZRANB3 ADAMTS12 KRR1 KNOP1 NUFIP1 WDR3 KDELR3 RPP40 UBXN2A BOD1 ERCC8 HMGA2 SETD7 ACBD3 FKTN FOXD1 CUL5 ADAM12 SIX1
ADAMTS6 SIX4 POLR1A NEDD4 PANX1 UBFD1 IQCH-AS1 USP14 MIR4527HG TMEM184C RSL1D1 FEZ2 PSG1 LLPH DCUN1D5 TMEM11 ZNF623 ICE1 CCDC43 SLC35B2 WDR12 FCF1 AGAP2-AS1 POLR1G OPN3
YME1L1 SRGAP1 AIMP2 DCBLD2 EPG5 HGH1 DNAAF10 MAN2A1 CENPBD1P PSG5 ZNF383 AIMP1 ABL2 LINC00519 PRRX1 BFAR ABCE1 NT5E SMG1P6 CCN4 EEF1AKMT1 DET1 CDC42EP3 YIPF5 ALDH1L2
ZNF485 PRKD1 DHX33 DPH5 RHBDD1 MTX3 QNG1 OR1J4 IARS1 DNAJC24 NOL10 FN1 NECTIN3 CCDC140 ZNF32-AS2 COL1A1 GOLGA5 UTP14A ANGPT1 GNPNAT1 UBE3C RRS1 MSTN EIF3A MAVS
